# DG(16:0/0:0/18:4n3)

Organism: Homo sapiens
Source: Harmonizome dataset HMDB Metabolites of Enzymes
Set type: metabolite
Association: protein-metabolite associations by manual literature curation
Measurement: association by literature curation

Genes (108):
AGK, AKAP13, ARAF, ARHGAP29, ARHGAP45, ARHGEF2, ARHGEF28, AWAT1, AWAT2, BRAF, CDC42BPA, CDC42BPB, CDC42BPG, CDIPT, CDS1, CDS2, CEL, CHPT1, CIT, DAGLA, DAGLB, DEF8, DGAT1, DGAT2, DGAT2L6,
DGKA, DGKB, DGKD, DGKE, DGKG, DGKH, DGKI, DGKK, DGKQ, GAL3ST1, GMIP, KSR1, KSR2, LIPC, LIPE, LIPF, LIPG, LPL, MOGAT1, MOGAT2, MOGAT3, MYO9B, PCYT1A, PGS1, PITPNM1,
PLCB1, PLCB2, PLCB3, PLCB4, PLCD1, PLCD3, PLCD4, PLCE1, PLCG1, PLCG2, PLCH1, PLCH2, PLCZ1, PLEKHM1, PLEKHM3, PLPP1, PLPP2, PLPP3, PNLIP, PNLIPRP1, PNLIPRP2, PNLIPRP3, PNPLA2, PNPLA3, PNPLA4,
PRKCA, PRKCB, PRKCD, PRKCE, PRKCG, PRKCH, PRKCI, PRKCQ, PRKCZ, PRKD1, PRKD2, PRKD3, RAF1, RAPGEF2, RASGRP1, RASGRP2, RASGRP4, RASSF1, ROCK1, ROCK2, SGMS1, SGMS2, SLC27A1, STAC3, TNS2,
TRPC3, TRPC6, TRPC7, UNC13A, UNC13B, UNC13C, VAV2, VAV3

Link: http://www.hmdb.ca/metabolites/HMDB56031
